Organism: Homo sapiens
Source: DGIdb

Targets (26):
- CYP3A4 (cytochrome P450 family 3 subfamily A member 4): DTC
- RARG (retinoic acid receptor gamma): TdgClinicalTrial
- RORC (RAR related orphan receptor C): DTC
- NFKB1 (nuclear factor kappa B subunit 1): DTC
- RBP4 (retinol binding protein 4): DTC, NCI
- CBX1 (chromobox 1): DTC
- RAB40B (RAB40B, member RAS oncogene family): TTD
- MAPT (microtubule associated protein tau): DTC
- ATXN2 (ataxin 2): DTC
- ENO2 (enolase 2): NCI
- AR (androgen receptor): DTC
- KDM4E (lysine demethylase 4E): DTC
- BCL6 (BCL6 transcription repressor): NCI
- EHMT2 (euchromatic histone lysine methyltransferase 2): DTC
- TGFB1 (transforming growth factor beta 1): NCI
- RARA (retinoic acid receptor alpha): NCI, TdgClinicalTrial
- ESR1 (estrogen receptor 1): DTC
- IDH1 (isocitrate dehydrogenase (NADP(+)) 1): DTC
- DDIT3 (DNA damage inducible transcript 3): NCI
- KDM4A (lysine demethylase 4A): DTC
- ALDH1A1 (aldehyde dehydrogenase 1 family member A1): DTC
- TP53 (tumor protein p53): DTC
- THPO (thrombopoietin): DTC
- RARB (retinoic acid receptor beta): TdgClinicalTrial
- MTOR (mechanistic target of rapamycin kinase): DTC
- CXCL8 (C-X-C motif chemokine ligand 8): NCI

Compound: FENRETINIDE
